Compound: PD232958
Species: Homo sapiens
Database: Probes & Drugs

Targets (7):
- ALDH1A1 (aldehyde dehydrogenase 1 family member A1): biochemical pActivity 4.5
- KDM4E (lysine demethylase 4E): biochemical pActivity 4.45
- KMT2A (lysine methyltransferase 2A): biochemical pActivity 4.5
- RORC (RAR related orphan receptor C): biochemical pActivity 4.95
- MEN1 (menin 1): biochemical pActivity 4.5
- LMNA (lamin A/C): biochemical pActivity 4.8
- IMPA1 (inositol monophosphatase 1): biochemical pActivity 6.0
